Organism: Homo sapiens
Source: GTRD 20.06 (part 5 of 7)
Method: at least one ChIP-seq meta-cluster of the factor in the promoter, -1000 to +100 bp from the transcription start site

Bound genes, continued:
GRHL1, SMIM29, INSL6, TNXB, TXNL4A, ZNF440, SLAMF7, NDC1, SACK1B, PICALM, ZNF641, LOC101929053, TUBB6, DAG1, CPNE1, SF3B5, JTB-DT, HEG1, RN7SL608P, AC006238.1, MYDGF, KRT16, AP3S1, LINC00562, ST8SIA6,
SREBF2, AL139424.1, ELAPOR2, DNAJC5B, ZBTB2, DHX36, RN7SL113P, NRDC, SCML4, LINC01145, MIR6720, IER3IP1, TRERF1, WASH2P, PFKFB3-AS1, AL358473.1, IQUB, RSBN1, P4HA3, GZF1, RPS15AP11, FAM241A, TOMM40, CCDC187, FGFR2,
SECISBP2, AC008443.4, ARCN1, PLAAT4, BOLA1, EHMT1, ENSG00000175170, ENSG00000177418, FNDC10, DIRAS1, CLDN4, PGAP1, NEK10, IGFL2, CAAP1, RPP21, ENSG00000278952, PCGF3-AS1, CRELD1, CD55, MPEG1, ID1, TGS1, ZNF785, SLC25A5P5,
C8orf76, SPIN3, ARHGDIA, MRPL46, HIP1R, ENSG00000253415, RNA5SP243, PPP1R36, SUDS3, PEX16, CSPG4, SLC31A2, LINC02963, ARHGAP10, AC027801.3, ENSG00000261711, LINC02299, ARHGAP11B-DT, ZNF502, CNBD2, CAMKK2, GRIN1, LINC01278, RAB11FIP2, PHLDA1,
LOC101928295, CDIPTOSP, SLF1, TTC9-DT, PSMG2, HOXD8, BEND5, DNAJB9, ISG15, KNOP1, CATIP-AS1, UPRT, ZNF496, MND1, ENSG00000273933, CDKN3, TNNI3K, SURF4, DPH1, ENSG00000231310, ENSG00000144785, CLIC1, STXBP1, AC007014.2, AC087289.5,
ZNF443, ENSG00000279530, ENSG00000264070, CRYGS, SLC38A2, TYW3, FBXL3, LOC101929494, DORIP1, TTLL4, LCN8, CD59, TMEM198, PPP1R14B-AS1, SLC16A1, LOC105374971, ENSG00000264148, RPL30P12, MAD2L1BP, POLR3C, ZNF740, RRAS, ENSG00000269547, PCOLCE, THNSL1,
HESX1, ENSG00000220154, SLC47A1, RN7SL3, MAGIX, GSTA4, WWC1, PPP1R10, CSRP2, FAM149A, AC087280.2, HCCS, LINC02873, SLC39A7, LYST, RIMOC1, ENSG00000283321, FAM20A, ATP2A1, ENSG00000178636, BBIP1, PFKFB3, SMIM13, GDPD5, RNA5S17,
ENSG00000268266, COL6A2, ENSG00000279419, ENSG00000261304, ENSG00000272822, ENSG00000234663, RBKS, RTKN, URGCP, B3GAT2, ENSG00000275875, EXD1, CIB4, PPARGC1B, BCL7B, MYO18A, TKFC, GAS2, ZNF639, GTF2A1-AS1, SCARNA16, AC092567.1, TUBE1, SNORD84, ENSG00000258653,
KIF5B, AC073957.1, TSC2, LRRC37A6P, RNU6-117P, NUP35, NR2C2, ENSG00000259349, APPL2, ACSF3, LRP4, ANKIB1, USP25, EN2, ISOC2, MUC15, HCFC1, RPL19P9, TRIM59-IFT80, RORA, NMRAL1, HYPK, RABGGTA, RPL21P25, HCRTR1,
SBNO1, NOP56, PAOX, RNA5SP465, AL137060.3, EIF4EBP3, AP3S2, DLX2, PRKCD, INPP4A, PPM1K-DT, KLHL29, RGS6, SVOP, PSMG3, ENSG00000255763, AC084018.1, RHOBTB1, STAU2, MAD2L2, LINC02256, ENSG00000237419, STAT5A, ITGB1-DT, CREB3L1,
GON7, AC020978.5, UBE2U, RNU6-841P, CLCN6, FO704657.1, LDHBP1, PRAME-AS, ATP6V1G2-DDX39B, MIR4500HG, CARD10, PGBD2, AC115622.1, ZBTB34, CLDN16, GALNT16, AC002456.1, ANKRD18B, EGF, ENSG00000239445, TMEM105, AL139099.4, BANP, MANEA-DT, RPLP0P2,
LYRM2, TMBIM4, SNAPC5, CSNK2A2, TRAJ50, SMIM45, AC091563.1, GSDMD, TIFA, PWP2, TSGA10, AC092920.1, FXYD7, LINC01587, FKBP9, TRBV2, GGTLC2, ENSG00000248587, C4orf46, NUP98, PPP2CA, SLC2A11, WTAPP1, ENSG00000257271, ARHGAP12,
FARP1, AKT3, USP10, AVPI1, TMEM191C, CREB1, MIR4663, MIR194-2HG, HNRNPC, ENSG00000250622, ENSG00000223653, COX18, NOVA1-DT, PRDX4, C1D, ENSG00000269473, ADGRF1, RSU1, ENSG00000259580, CWF19L1, FJX1, ZFPM2, AC009542.1, TMEM175, AL354813.1,
BMPR1AP1, SENP1, DEPP1, LOC390282, ARHGEF2, TBC1D9B, LINC02906, AFAP1, RNU4-2, DHRS4, TLE2, NIFK-AS1, GAB3, SLC2A4RG, AP001180.2, DAP, ENSG00000230337, KIRREL1, RTN4, AC009088.1, TTPAL, AL513211.1, THAP9, SLC6A8, DPYD,
GOT2, PRRT1, PLEKHM1, ZCCHC8, VGLL4, FBXO11, BAHD1, EPOR, OVOL1, KRT8P12, MIR7977, PI4KB, GRM2, CENPK, AL360093.1, SWT1, USP24, MIX23, MRPL10, FOXF1, ZNF532, PTGR3, SMIM2-AS1, MIR6858, KRABD3,
KRR1, UQCC1, SLC25A5, NOP14, PSD2, LEMD1, CCNH, RNU6-801P, C15orf40, AL020996.1, NPM2, MIR6790, AL645608.8, RBBP8NL, NT5DC2, APH1B, MAPKAPK3, ATP2C2-AS1, MB21D2, SELENOS, ING1, ENSG00000254517, HYKK, GALNT12, COQ10B,
RBL2, EXOC6, DBR1, COMMD3, FBXO3, FHL3, ENSG00000228327, ENSG00000123009, NUP93, ENSG00000259996, CCDC92, TFAP2A, ABHD10, CFAP53, ENSG00000279011, KCNH1, AL137071.1, ENSG00000228709, PSIP1, LINC00365, GCDH, TMSB15B, CEP250, TBCD, NR2E3,
SLAMF6, AC245014.1, ENSG00000239944, LOC124907725, ENSG00000248861, FZD4, TXNRD1, KLF18, PRDX3, UBE2FP3, CSNK1E, EFNB2, ZNF276-AS1, WTIP, HIGD1A, HPS3, AC023469.1, SLC19A3, KANSL1-AS1, LINC03011, UBALD1, ENSG00000283623, ENSG00000267170, MTPN, ENSG00000280734,
LOC105372705, AL080276.2, ENSG00000268892, HTR5A, ZNF529, KCNN4, AL122017.1, LIPH, VARS2, ENSG00000280717, ABTB3, NCAPG2, RMDN1, CACNA1G-AS1, AL450992.1, KHDC1-AS1, ENSG00000280211, VPS13C, ENSG00000256514, TNRC6B, ENSG00000258674, PPP2R2A, ZNF646, ENSG00000236527, SLC25A4,
ENSG00000213707, AC145285.3, ANXA11, ZC3H8, UBXN4, SLAMF8, ENSG00000259130, ENSG00000236591, GNAL, DYNC2H1, SLC26A2, DRC10, RGP1, HDGFL3, PALM2, ENSG00000259269, QRSL1, AR, FAM53B, PDF, NOTCH4, NTF3, SLC25A34, RNF208, AL353803.4,
MGMT, ENSG00000279631, RAP2A, ELMO1, ZRANB2, FAM32A, RRAGC, RING1, H3P7, RPS2P14, ENSG00000105889, WWC2, CDKN1C, OVOL1-AS1, LINC02731, ENSG00000272647, RPS17, SNORD54, CDC25A, DIAPH1-AS1, FA2H, MAP3K9, ZDHHC23, ZNF746, OR10J6P,
THSD7B, LMNA, PHLDB1, TFEC, USP32, MPPE1, SOS1, AC009093.4, RPS11, ENSG00000264057, SNORD38B, RPL14, BMS1P4-AGAP5, NSD2, RN7SL418P, CCDC24, MIR3165, INKA2, AC087623.2, APAF1, MAP7, FER1L5, SH3GL2, CCDC107, CIBAR1-DT,
NOP53-AS1, SLC39A5, MIR3199-2, MOSPD3, EVL, MED15, AC090651.1, SLC61A1, PRKD3, ENPP5, ZNF609, PRKAA1, ZNF441, NOL11, USP34-DT, LPGAT1, KIFC2, ENSG00000260861, SOX21, C19orf25, RHOBTB3, PELI2, TMEM94, ZNF101, HAGHL,
AC005920.2, TRUB2, SIN3A, MAP7D2, RAB1A, AC034102.3, LY96, TPRG1L, ATP6V1B1-AS1, HLA-E, PIGU, SGF29, ENSG00000280368, AC002310.4, PTPRJ, SEC11C, ENSG00000265428, MACO1, RYK, CLCN3, LRRIQ3, PLAC8, PAX6, AL162390.1, ENSG00000230098,
CAD, ARL13B, GDF6, ENSG00000270069, FRY, TACO1, CEP41, DUSP8, AC106028.3, FANCI, NRIP1, PCBD2, TMBIM1, SGSM2, YIPF1, RPL21P122, NOSIP, CSAD, HAX1, C21orf58, RUNX1T1, MRPS35, ZEB1, TRAPPC2, GNG4,
TBCB, MIR187, LINGO1, MAPK8IP3, PWWP3A, TOP2B, MED27, SPATA16, CCNB2P1, AC068722.2, ENSG00000271711, PROSER2, WDR47, LOC101929538, TPPP, TTYH1, SHISA4, HSF2BP, ENSG00000246596, AC104662.2, RNU6-527P, SULT6B1, FOXJ2, NTRK1, LINC01366,
ZNF558, CNPPD1, AL161772.1, SUPT7L, FHIP1A-DT, ENSG00000225205, HDDC3, ARHGAP44-AS1, WDR35, ENSG00000225727, GPR158, MRGPRX6P, SLC12A7, PARP16, PVT1, LMF1, AC064874.1, CLK4, H1-5, CEP290, GNAI2, INTS2, TMEM38A, PDCL3, MYO1H,
DDX17, AC127024.4, PDCD4, SERPINI1, RPL26P8, TSLIG1, MT1E, ENSG00000280473, TOB1-AS1, MACC1-OT1, ACBD7, DNAJB1, MIR105-1, KRT18P22, RNU7-133P, ITPKB, LOC124900542, RLN2, LINC03051, NEIL3, DRAXIN, RPL8, SMIM30, SLC25A29, AL161729.3,
ZNF624, HDGF, AC120498.8, RBBP4P4, HSPA1L, LINC02980, MTARC2, MRPL18, CASP4, ENSG00000274922, ENSG00000252211, PRMT5-DT, APOBEC3H, RBSN, CAPN14, ENSG00000236080, LPIN3, ENSG00000229582, ZBED6, CCR10, POLN, L1CAM, ENSG00000272277, ERGIC2, SSH3,
LRRC51, MRPL30, ATP8B3, PAIP2, VPS16, NPM1, FOXN3-AS1, COL19A1, DPY30, KMT2B, LOC105370921, ENSG00000254553, SPRY1, GNG3, SNX18, MIR22HG, ADAM15, FER, HSPA14, STAMBPL1, TRAP1, SRRM3, BEX4, USP34, AL139288.1,
ZNF823, LINC00323, MICOS10, RPL26P10, TXNL4B, TRBV20OR9-2, EPN1, EGFL8, FOXO1, RPL34, AC018521.6, AC003988.1, ENSG00000224110, DRAP1, MIR3189, ENSG00000259687, GLRX2, OBSCN-AS1, UPK3A, TAF5L, GPR160, RN7SL448P, DHFR, VTRNA1-2, MBNL2,
H6PD, SLC35B3, MIR3136, LIG4, ENSG00000271609, TRPC1, SMOX, UBC, ARHGAP20, ENSG00000248846, NFKB1, MRPS11, YIF1A, RRP12, ENSG00000254692, GDI1, ENSG00000233643, COQ7, AKT1, AC104184.1, PSMA2, AL451007.2, ENSG00000283189, DDIT4, GEMIN5,
IGF2BP3, AP001469.3, AC008735.2, JAK1, FOXD3, AKAP11, CA9, RPL27P11, ITGA9, ZNF385A, NIFK, CEP19, AL158151.3, GMCL1, TEX26-AS2, ENSG00000234350, PDPK1, AC004069.1, MEA1, VKORC1L1, ENSG00000282885, CFAP97D1, UGDH-AS1, PPP5D1P, NBPF25P,
AC022098.2, ZSCAN5A, ENSG00000266718, LINC01149, SLC25A30, TBC1D10C, RUSF1-DT, SERINC1, ENSG00000267760, SMDT1, AL512303.1, PCBP1, LOC101927344, ENSG00000265008, EXO1, ZBTB17, SYS1-DBNDD2, ENSG00000224032, AL645608.2, AC139530.1, LHX4, AC012560.1, PAX4, RNU1-124P, ENSG00000279409,
ENSG00000260093, KBTBD11, ANO6, KCNA4, GSAP, LRRC46, MXI1, IRX2, LBR, NDUFB7, TMEM229B, SOX6, CLGN, IGFBPL1, ZNF582, NOC3L, SLC37A3, LOC105369728, ATF5, PCSK2, DUSP12, RNU4-60P, MAFK, KCNG3, DNAJC11,
WWOX, TSR1, RBM22, MFGE8, GATC, ENSG00000279754, LASP1, RPL27P12, RPS2P33, AC091212.1, NABP1, MIR137HG, CIMIP5, DRD4, ENSG00000260430, ENSG00000255138, MME, COL9A3, ADM, PRKRIP1, NEK6, HAAO, COX4I2, ZNF655, TDRKH-AS1,
IQCC, S100A1, PIAS1, WDR45, KICS2, LAMTOR3, NPRL2, PRAC1, ATF7IP2, KCNK6, ENSG00000235790, RNA5SP345, POM121, ENSG00000139323, DNAJC24, DNAJB5, POLR2J3-UPK3BL2, ZNF695, AC131956.2, COMMD5, NAP1L4, ENSG00000237892, CMAHP, TOE1, WIPF3,
SLC51A, TMEM234, PSMD7, U2SURP, AC013248.1, DKKL1, RPS6KC1, YTHDC1, ENSG00000270607, AL357172.1, AL357127.1, SELENOO, ERCC1, LAMP2, LRFN3, BROX, CORO7-PAM16, NQO2, PILRA, RBFA, BTN3A2, AC084125.3, LETM2, OGA, GPC1,
DLG3, SNORA57, ENSG00000233352, MROH2B, LOC124903956, LARS2, LOXL1, ENSG00000277072, ITSN2, SCML1, LOC107985532, AP000350.5, LRRC8B, SLC45A3, STXBP3, TAF1A, LOC101929609, NIN, RHCG, CNIH3-AS2, SPANXB1, DPH5, RBM20, PLEKHM2, BCL2L1,
AC023906.3, LINC01271, NCOA4, BCL7A, C8orf44, GNMT, SHLD1, FBXO25, MIR27A, ENSG00000228737, AP001619.2, CNOT6, UBA52, KLHDC2, OR5AW1P, ENSG00000258590, ENSG00000227398, FRRS1, ENSG00000253549, ENSG00000180071, ACY3, ST3GAL4, GFY, DSEL-AS1, ENSG00000234811,
PHLDA3, NICN1, NCF4-AS1, ZNF229, STING1, CSGALNACT1-AS1, BMP8A, ENSG00000268869, AC104667.1, NPHP3-ACAD11, RASSF8, ARL2BPP10, CPNE3, FZD1, SLC10A1, RFC4, RASSF5, IGSF3, ATAD3C, CLTC, CDC37L1, LINC00523, CUL7, DNPEP-AS1, AC011474.2,
EIF2B5, KATNB1, ZNF594-DT, PEX2, CD79B, ZNF235, KHNYN, RAB26, LINC02987, AC008507.2, GMEB1, C9, CCDC74A, IFI44L, C1orf21-DT, MTND4P14, TTLL8, HMCN1, DUSP10, EIF4H, AC007342.1, PRICKLE3, LZTFL1, CPEB2, REV1,
PUDP, STK10, SIK3, ZNF557, BHLHE40, CDC42EP5, AL121989.1, MYH16, ENSG00000254275, GPC6-AS1, RNU5B-1, BTG2, TAF13, ENSG00000240708, MNX1-AS2, PRAF2, TMED5, S100A3, ST3GAL5, MED8, SYT2, ENSG00000224441, CDKN1B, PHAF1, NFS1,
TCAF1, ALOX15, TINCR, XDH, ITGB1, CORO7, NCALD, ENSG00000250900, AC009511.2, SYN2, ANKRD23, ENSG00000267173, BCL2L13, SPATA6L, ELK3, SSR4, EEF1A1P36, RAMAC, ARHGEF3, ADAT2, PPAN-P2RY11, RN7SKP287, ENSG00000236940, SCMH1, CABCOCO1,
AAR2, LOC124905258, ARL2-SNX15, BRD1, HOXC10, ENSG00000219190, TMEM132A, PGP, RIT1, PUS7, ENSG00000247317, ANGEL1, LOC101927513, CHAMP1, TMEM191A, LINC01315, FLJ40288, ENSG00000277542, FAM107B, ENSG00000233108, ZNF747-DT, AC136475.7, UBE2V1P5, LOC124900193, ZNF571,
DCAF11, WDR73, AC006449.6, BIK, LSM4, CERKL, ACACA, ZNF19, AC092720.1, EIF4G2, HYAL1, ENSG00000263312, BRD4, RWDD2A, DYNLL2-DT, SOX18, CCNB1, ENSG00000235036, STIP1, SLC44A2, LINC00578, AL008635.1, PHKG2, MYD88, LINC00877,
SCAND3-AS1, SNCB, LINC00466, CIP2A, COG1, IFRD2, CCDC137, ENSG00000232492, CREG1, AZU1, PABPC1L, PID1, TBCCD1, RNU6-333P, ARL14EP-DT, CDK6-AS1, KIAA1549, ENSG00000180385, MEMO1P4, MRPL19, STARD3, ENSG00000273269, ENSG00000258571, MIR3149, CBLN3,
NAV1, ENSG00000273249, Z82214.1, NEMF, ENSG00000227790, PARAIL, SNORA1, COL4A2-AS2, RNU4-38P, DDX24, NDUFA13, LINC02569, AC091849.2, MIR563, DDX31, TDH-AS1, CCDC102B, AC005540.1, NME4, HSP90AB1, TIGD3, DCST2, KIAA1191, TNK2, ENSG00000237567,
CRYZ, ENSG00000233851, RNU5E-6P, PAMR1, DDAH2, AC010336.3, ENSG00000222693, BBS12, TTBK1, MTA2, PTCD2, IFITM10, CYP21A2, LOC124906892, MIR3162, ENSG00000259339, EHBP1, MIR4281, LOC105371083, ENSG00000257137, CHAT, DBP, CDCA8, CABP7, RNU6-1283P,
ATP2B1-AS1, PLCH1, ENSG00000254762, RPL10, DNAAF8, LINC02777, RBM10, CHRNA1, ICAM3, CA1, MTCH2, ENSG00000177337, MIR4477A, PTBP2, ENSG00000270412, ENSG00000266969, CD5L, ENSG00000224093, UVRAG, ZNF786, HERC4, FADS3, LOC388282, SPIN1, TMEM143,
LOC124902629, VSIG10L, GLO1, XPO4, CTBP2, AC073896.4, PRKAR2A, ENSG00000249206, MTCL2, TUBB4B, TRMT10B, TMEM130, MIR3188, EFR3A, MIR4456, CEMIP, MTG2, MCPH1-DT, WDFY1, DDX59, CISD3, TNFSF9, LOC100420966, ENSG00000230899, AL133247.1,
AC135050.5, C1orf21, ENSG00000251186, RHBDD1, PCTP, RPP40, GP1BB, BABAM2, NRCAM, MIR4674, CHROMR, HSF2, ENSG00000283084, MFSD11, MATR3, ENSG00000245330, TTPA, PICK1, PAFAH1B2, TMEM220-AS1, PTPRK, ENSG00000235237, LETM1, RPS12, ZNF649,
MAPK12, TP53, GPRIN1, ENSG00000251604, ENSG00000281655, AC084083.1, MMUT, MIR449C, AL359764.1, ZMYND12, HTT, DENND2B, SLC9A3-OT1, FDX1, GPR176-DT, WDR33, RRP36, POLR1B, COX20, AC080013.5, ENSG00000219758, ZNF343, IPO4, NALF2, RNPEP,
DMPK, AC068234.3, CDPF1, STAG1, RHOH, SNORD58B, GNAT2, SYNE2, TNFRSF10C, EHD3, GABARAPL1, KLF13, PDIA3, SLC2A4, NAGK, GRID2, SAMD9L, UBE2F-SCLY, RASAL1, PLA2R1, LGR6, KCNT1, PLIN3, ENSG00000278928, ENSG00000243024,
GSTCD, C14orf180, TRMT6, ENSG00000111671, AC103925.1, CHRNB1, SNORA7A, ENSG00000266824, ACSL6, AC007493.2, ENSG00000250568, LINC02104, BMP1, THAP10, GTF2H4, RN7SL554P, MIR4734, PIGX, PI4KA, AL117335.1, SOCS3, NOTCH2NLA, RRBP1, BLVRB, RNA5SP25,
MTPAP, MED19, DLX5, HIST1H3B, AC010271.2, SYNGAP1, ZNF726, ARNT2, CPT1A, TVP23B, KLHDC4, ATXN10, CLDN25, LINC00710, SLC35A3, SIK2, RPS27AP5, RBM26, AP5B1, ORC1, EXOC2, RBM41, CHIC2, RNF144A, CCDC85C,
LINC00933, KDSR-DT, RDH5, USP7, SLC16A10, MRM2, ENSG00000272679, XKR6, ENSG00000262728, ENSG00000266673, SLC40A1, C4BPAP2, AC027018.1, ARHGAP29-AS1, PSD, AUTS2, ENSG00000268107, SLC35C1, SUMF2, AL031674.1, PGAP3, SLC9A8, ENSG00000231884, SESN1, DKK3,
ALPK1, LINC02615, RPP38-DT, ENSG00000182347, ENSG00000261485, DPH7, LOC124901990, KIFBP, BTBD10, HCST, ELFN2, KHDRBS3, ALDH5A1, AC246785.3, WARS1P1, STUM, RAPGEF4-AS1, EP300, NRBP1, PRB2, RPL36AP38, GPATCH8, PACSIN3, OCIAD1, AC092295.1,
ENSG00000253394, MDP1, WDHD1, SLC35G6, AL035701.1, KLHL32, KAT6A, LINC01563, APLP1, AC243829.2, ERVK3-1, SYNGR4, TNFRSF10A, ENSG00000234690, RNVU1-6, CELF3, ENSG00000230612, ENSG00000272250, RN7SL188P, SCN1B, SPICP4, PSG8-AS1, WWTR1, ELMOD3, PFKFB2,
LIFR, AP006295.1, DSCAM, ZDHHC1, RBFOX2, ENSG00000270322, MIR548AL, AC092941.1, MYL6B-AS1, MIR4287, ESF1, BNIP3P46, AC007823.1, LRRC8E, TMEM53, MROH1, MADCAM1, ZNF630, NBPF9, ACVR1, CCNB1IP1, SRSF12, AC008083.3, MIR4769, PRELID3A,
ENSG00000227376, ZBTB42, SCAF8, LOC105370777, SMARCAD1, SRBD1, AC006116.10, ENSG00000255234, SMARCA1, MARCHF10-AS1, ENSG00000261227, SLC25A46, LINC01503, MARK2, R3HDM1, MIR6792, ENSG00000257129, RN7SL402P, CPSF6, TMED7, AQP10, ENSG00000282836, CNTN5, PGBD5, MTCO3P12,
EPC1, VPS25, TMEM147-AS1, ENSG00000273004, SNX30-DT, SLC25A13, KANSL1, ENSG00000279935, PAAF1, PATL2, LINC01506, PHACTR2, SOX8, LRP6, AC027307.1, POLH, CCDC183-AS1, ENSG00000279698, LOC105370947, XRN2, STX16, CENPE, ZSWIM3, AHCYP2, ENSG00000249773,
LOC729732, KLF4P1, ENSG00000270136, SCAF11, BUD31, HEPACAM2, SETBP1, SCX, TAFAZZIN, STUB1-DT, ENSG00000279628, SLC30A9, TPST1, GSDMA, DEFB122, LNCBRM, AC022382.1, ENSG00000249096, RBM47, FBXL15, HIRIP3, MRPL45, RNU6-645P, THEM4, SEC14L5,
FIG4, ZNF483, ENSG00000235280, TTF1, POLR2B, TTL, CPA2, COPB1, AC010139.1, SLK, KRT17, DNASE1L3, RPS24, ENSG00000267740, ARPC2, LINC01564, NBR2, ERCC6L2-AS1, ATP6V0E2-AS1, TXNDC17, PDIK1L, NDUFA9, ENSG00000260899, BRD7, TTC38,
RABGGTB, MIR6745, ENSG00000123870, SPIN2B, EIF2B2, SWI5, SOD2, ABHD5, INKA2-AS1, PIK3R1, CEP44, RAE1, ENSG00000258971, BAK1, PRKCZ-AS1, UBL7, NF1, SNRPB2, ENSG00000255965, RPSAP31, ZNF668, KILH, SAP30BP, NELFB, SIAH1,
RNU2-22P, SPINK2, CSNK1G1, ENSG00000228274, HELZ2, AURKAIP1, TUBAL3, ZMIZ2, TMEM129, CENPU, ENSG00000231920, FLT1, IKBKE, ENSG00000259228, ZMAT5, MXD1, KRI1, STOM, FADD, HRK, CCDC146, RNU7-12P, DCUN1D4, PPP1R14C, RSPO4,
KLHL5, FAM81A, FAM110A, ATP5MC3, DNAJC27-AS1, PTGFR, ENSG00000268870, PAK2, MAP3K7CL, C10orf88B, PMS2P4, RNF25, SAR1A, TMEM177, ENSG00000275406, ENSG00000261202, LINC01802, YBX3, ENSG00000269549, ZNF215, DHDDS, GMEB2, COL10A1, PLEKHA2, NFATC4,
PTPRT, ZC2HC1C, ENSG00000247199, EPS8L1, LINC02789, STAB1, AC079305.1, IFI27L1, CIAO2B, MINAR1, TBX3, BSN-DT, SNX16, ST3GAL1, MS4A1, PSMA7, MTHFR, IER3, DIP2A, LIX1L-AS1, ENSG00000207922, MIS12, SLCO5A1-AS1, WIZ, ITPRID1,
OSCAR, COQ5, ENSG00000259370, SP7, AL117350.1, SH3BGRL3, MTFR2, ENSG00000259098, MOB3C, TBC1D25, MOCS2, ANGPTL6, CNP, TC2N, ABCF2P1, SLC29A3, SDHAP1, TLCD2, PSMB7, TRA2B, ENSG00000269646, AP003059.1, ZNF521, RRAS2, BNIP3,
AC138466.1, SLC7A1, DNAI1, SHPRH, NUBP2, ONECUT1, SPAAR, CDH13-AS2, HNRNPAB, AL353801.3, RNA5SP408, ZBTB33, LSM1, RPS27A, RBM12B, RN7SL820P, LRP8, AL645608.1, ACKR3, AC068473.5, ENSG00000267179, HSPE1P27, PAQR9, KCNH5, THTPA,
VDAC2, SLC2A6, ZNF430, ENSG00000220695, AC121757.1, TXNL1, RIF1, CEP170, RN7SL225P, ITFG2, JUP, ADGRB2, ENSG00000260778, FBXL16, PIP4P1, RPGR, POLD3, MAPKAPK5, MRTFB, RAB6B, CMTM7, ENSG00000224069, PAN2, ENSG00000257921, SCAMP1-AS1,
ENSG00000267395, LPXN, TESK1, EZH1, ZNF582-DT, PLEKHG6, TNFRSF11A, GNA11, PRCD, ARPC1B, ARHGEF28P1, MRPS22, UROD, C16orf95-DT, RRS1, C11orf58, NREPP1, RNA5SP432, ODAD1, ENSG00000279539, ENSG00000250362, AL121790.2, SNORA14A, SLC6A6, SAMD8,
SIX5, ENSG00000248161, MIR34C, DNAJC2, ENSG00000260281, ZNF428, TRIM29, NOL6, ZNF365, DPM1, HIF1A, CCDC42, ABCD1, PARP12, TEX53, PDIA6, ENSG00000283529, MTARC1, LCNL1, AVPR2, PYGB, ENSG00000250299, CYB5R2, FGL1, RAB2A,
FAM111A-DT, PC, ZNF800, PRTFDC1, RNA5SP247, UBE2V1P4, MGP, DGKH, ARF1, LYSMD1, HSD17B7P2, RBM11P1, HTD2, ENSG00000235926, MIR23A, PRRT4, MSN, HELLS, TBC1D24, RASA4, NUTM2B-AS1, ENSG00000278957, PHF14, FBXL7, ENSG00000272273,
RHBDD3, ENSG00000258655, RYR2, RNA5SP415, HIGD2A, PSMC3IP, CCDC62, ZSCAN22, ENSG00000220370, MUSK, LINC00847, SCEL, ENSG00000257341, CCDC144CP, LOC105373418, MRE11, KDM7A, PPP2R3C, KLHL26, DRG1, MIR4277, RETN, ENSG00000255254, SHFL, LINC01393,
SH2B3, UROS, SLC49A4, TDP2, LOC105375781, PPFIA4, ZSCAN12, PRPF38A, CAV1, MPPED2, STK32B, SREK1IP1, TMEM40, RPL38, SH3TC1, CD109-AS1, SLC30A6-DT, ENSG00000232874, BCAM, ARRDC3-AS1, TGDS, SDC1, CARMIL2, ABHD17C, PNKD,
LAP3P1, MSL3P1, SSR4P1, NPAS1, SPNS2, PRDX1, SAMD14, LOC124909401, RPL23AP79, AC011990.1, MIR141, ZSWIM7, LRP5, MANSC4, YY1, TEPSIN, ANKRD33B, ANK2, ENSG00000261884, ENSG00000239911, LINC01409, VCPKMT, WBP11, ENSG00000233720, CCDC87,
PRR5-ARHGAP8, EBNA1BP2, C17orf58, CHTF8, RN7SL299P, CDH17, MRPL2, LINC01589, RBBP5, GNPDA1, ENSG00000213344, RAB33B, ZBTB3, SPATA1, TRIR, ENSG00000206417, MTATP8P1, IFT38, TMEM123, COA1, AC008750.5, AL008636.1, NLGN1, AC007881.3, FAM91A1,
LOC124900476, ENSG00000223495, ENSG00000264589, CASC2, KIF20A, MAML3, TMEM38B, RPL4, TRIM36, BUD13-DT, CLCA2, MRNIP-DT, ENSG00000240579, MVB12B, MACROH2A2, LRIG1, DNAJC5G, ENSG00000271495, EFS, SPRED2, ANKS1B, NUDT8, AC008750.4, AC006116.7, FPGS,
AL139254.1, SRP14-DT, SPTSSA, ENSG00000260729, ENSG00000219682, NKPD1, CPM, EDC3, MIR7850, ENSG00000151327, MIR4773-2, ENSG00000275929, MLLT1, NDUFAF4, MTCH1, PTGES3L, MRPS5, TMEM178B, AC211433.2, ENSG00000265179, ENSG00000259380, STK26, TRIM41, AC012615.1, U3,
WDR82, AL136982.7, CIMAP3, RNU6-1244P, ENSG00000253468, RNU6-703P, TRAJ23, KLK6, PTPN12, ENSG00000269054, ENSG00000279584, COMMD6, ENO4, ENSG00000255187, SNX8, LRRFIP1, FAM217A, VANGL1, ENSG00000226212, ENSG00000228702, ZNF512B, CYB5D2, ADGRB3, GPX1, IQANK1,
USP46, TSPAN31, GALNT7, ENSG00000229970, VPS11, DVL1, FAM89B, USP6NL-AS1, C6orf132, ITK, TMPRSS13, ABI3BP, ENSG00000141979, WNT9A, DICER1, LOC105377203, ST6GAL2, ENSG00000251437, ANXA8, GLCCI1, GSTO1, MAPK10, MICOS13, RPLP0, PTGES2-DT,
ARPC4, TAS1R1, RNF213, AC027644.3, XRRA1, HDAC1, CMTR1, ENSG00000259393, MAPK14, PHTF1, COX4I1, RPS5P5, CLUHP3, STK4-DT, AC118755.1, LOC100132524, ENSG00000256377, LINC01132, BTBD8, AC092279.1, AC114956.3, RERGL, FBXL12, DAB2, AC005944.1,
AC007601.2, DEAF1, RNA5SP250, METTL26, VRK1, CFAP58-DT, AGTRAP, CERS5, ENSG00000251131, LMO7, NORAD, CD63, SESTD1, TMEM179, GPR19, HOXC5, ENSG00000280916, PNMT, PEX1, IFT80, EFCAB5, MDS2, PPP2R1B, ENSG00000255121, ZCWPW2,
TMEM135, PIP5K1A, IL12B, GTF2IP15, LOC105373496, MOV10, NLGN2, EMBP1, ENSG00000261553, FSCN1, FLJ30679, MSS51, RNU6-1272P, GLIDR, CNTNAP3B, GNB5, ENSG00000233542, IGSF11, POLDIP2, SLC75A1, OLFM2, BTG3, ETNK1-DT, AL136131.3, ENSG00000272459,
RBX1, LDLRAP1, RPS6KA4, NR3C1, POMZP3, RAB4B, ENSG00000249069, ENSG00000272476, TSPAN17, UBXN7, ENSG00000251552, EMD, AC004895.1, KCNQ5, SNHG31, APOH, APEX1, SERPINA1, GATA6-AS1, RAB5IF, FAM120B, BMP2, KIF12, RNU1-38P, GABRE,
ZBTB18, ANO1, DHRS4L2, CPNE4, MTCO2P23, ROGDI, ENSG00000258384, TMC8, CSNK2B, COPS9, MALAT1, AC004233.1, ACADSB, AC001226.1, ADAMTS12, SPPL2B, ENSG00000186493, ZBTB49, SSC4D, XXYLT1-AS1, RAB10, TADA2B, SEMA5B, BCAN, ENSG00000257622,
CCM2, ACTB, GCAT, STMN1, FRMD4A, DRC4, SIRT4, LPCAT1, AKAP3, LOC122526780, LRRC58, AC027031.2, MRPL48, CREG2, ENSG00000245750, WDR18, KTN1, MAX, ZNF195, ARB2A, DTWD1, ENSG00000279048, TAX1BP1, RPL32P29, LRRC59,
TSPAN2, FLNA, ENSG00000249406, RPS18P7, RPS3P2, PKP4-AS1, CAPN5, ZCCHC24, CMPK2, EFCAB7, FFAR4, Vault-3, TEX30, RPL9, AC010768.2, GPR137C, ZNF552, GARIN2, ZNF627, ATF6B, GET1, ZNRD2, ENSG00000226239, TRAPPC2B, MIR124-3,
ZNF436, LINC02160, AP003467.1, CEPT1, ENSG00000248227, RNF121, RPS15, SLC25A5-AS1, ENSG00000280277, VCF1, ENSG00000274269, PAQR3, GTF2IRD2B, UBQLN2, RXYLT1, ARAP3, ENSG00000279601, NAPEPLD, AC008764.7, SSTR5, ZBED8L, LMO3, USP15, ETAA1, ENSG00000237438,
SPECC1L-ADORA2A, NET1, LINC01018, IGLJ5, DHRS13, AC005695.2, SMCHD1, AC112721.2, ZFP62, HECW2, AC138207.4, ZNF224, ZNF763, AC009831.1, LINC02772, G3BP1, ARHGAP5, DNER, GRB2, AC108058.1, PTPRG-AS1, ZNF628, MIR30C2, MYADM, PPP2R1A,
CHRM1, SORBS3, H2AC14, PHEX-AS1, LOC646012, SHISA5, ANAPC2, GPCPD1, NSRP1, LINC01819, GAL, MIR219A2HG, RNASET2, COX6CP15, ILRUN, AC091173.1, PHLDB3, ENTPD2, AP3D1, CHRAC1, RNA5SP392, MARCHF8, UBA6, SSBP3, ENSG00000259275,
BTK, EBF3, BPI, PECAM1, POLG2, TLR5, ZNF8-DT, ENSG00000225264, DDX27, BICD1, ZIC5, SHISA8, YAF2, TMTC2, USP6NL, LIPA, ENSG00000282358, LINC01176, MST1R, MIR4645, AC087477.4, RNA5SP80, HDAC5, UBE2V1, GCN1,
CDC20B, TM4SF18, LOC124904542, MIR6781, MCM4, PRRG2, VPS35L, FAM47E-STBD1, LY6K, MGAT4D, LINC02925, CASP9, CD8A, CDON, USPL1, SNX21, ARHGEF33, TRAPPC8, ATG2B, COL4A3, PTGIS, PLXNA3, ATG2A, RNU6-890P, AC090912.1,
AC009812.1, ARMC12, DDX56, ENSG00000200304, SC5D, LOC124904522, TYRO3, COIL, ENSG00000251203, FASTKD5, AL133457.1, PLSCR1, TCEAL3, ESR2, ZNF181, ENSG00000282995, AC012213.2, MIR4479, LTF, BTRC, ATRN, MEGF6, B3GALT9, AP000892.1, ASTE1,
GRAMD1C, CCDC152, GRK3-AS1, MIR4795, SLC35A1, ZNF33B, ENSG00000267733, SLC35B2, EXT2, ENSG00000282527, FGFR3P6, CKLF-CMTM1, AIG1, NME6, ENSG00000281267, ENSG00000277460, RNU7-41P, NFYC, ARID5A, NAV2-AS3, MED22, ZNF384, ENSG00000271370, VIRMA, GTSE1,
ENSG00000234688, ZFP30, ARHGAP32, ZNF778, TMEFF2, TANGO6, AC006504.7, AC243829.1, REXO1, MANEAL, RPL14P3, RPL26P31, YES1, ENSG00000255113, C2orf15, RAB11FIP4, CCDC121, LINC02614, SCAPER, RPRM, KRTAP4-4, MT-TD, TJP1, NAPA, ANKFY1,
SLCO4A1-AS1, PPP6R3, ZCCHC2, ENSG00000228485, S100A6, MICALL1, ZNF670-ZNF695, H2AC8, AC000068.3, DCBLD2, LINC00229, SLC9B2, CD99P1, ENSG00000248015, NDNF, ZNF189, PRUNE1, ENSG00000188185, RN7SKP21, ENSG00000254427, ZNF263, SYTL2, ENSG00000250853, RASSF8-AS1, CYP2S1,
RN7SKP129, ABRAXAS2, RAB14, LINC02971, TCF7, ZBED11, ARHGAP35, MAL2, AC019131.1, ZNF839, RPL21P36, ENSG00000223804, S100A4, ENSG00000267778, COLEC11, ENSG00000258648, RPS29P31, RNU6-881P, MISFA, ENSG00000271040, NRP2, ENSG00000248986, HIPK1, ENSG00000263809, CT75,
ENSG00000230021, MTMR11, VASH1, FSD1L, SPCS1, PEBP4-AS1, POLR2F-AS1, NFIB, MCM5, LRRC26, RNY1P2, AC127002.2, GCNT7, AC026414.1, LOC729707, ITGA1, VAMP3, NCLN, ENSG00000241690, LINC00473, MRPL12, ARAP2, SRSF10, HOXA4, SFXN1,
DHX33, ENSG00000225398, GALNT1, ENSG00000229473, SPTBN1, PIERCE1, PASK, RNY4P25, EIF2AK3, KRT18P3, WBP4, SLC22A31, AC010761.5, IMMT, RPS2P16, AC034114.2, RNF31, HBM, AL023806.1, BTG1, RAB3IP-DT, AC027682.6, MTBP, ICA1L, SAC3D1,
SUMO3, MIS18A, ZNRF3-AS1, LRIG2-DT, CDKL5, MRPL9, ACVR2B, LRRC8A, RABL3, SLC25A27, GBA1, DONSON, ITGB3BP, C3orf52, CHST7, ENSG00000214826, NDUFC1, NEBL, CCDC77, GORAB-AS1, GPT2, PDPR2P, ENSG00000267446, SAMD15, MPDZ,
UBE3D, AC136475.5, ENSG00000251614, HLA-DQB1, CDV3, PGA3, RPL18AP4, ZNF594, LNCARSR, ENSG00000253817, ENSG00000115239, ENSG00000226580, FAR1, TRPM4, RNU6-1242P, SLC35D4, HSD11B1L, AP3M2, MRPL33, CENPO, AC018926.2, MIR193B, ENSG00000228067, ACOXL, RNU6-821P,
SKIC2, NOXO1, ASF1B, UGT2B7, DFFA, MACROD2, LINC00513, ZNF596, ARPC5L, ENSG00000224358, ENSG00000258748, HIF3A, H4C4, BAZ1A, MAP3K2, CFP, PRC1, ANXA13, ENSG00000233313, ZNF880, SQOR, MIR211, CCDC83, LINC01978, PLCXD1,
ENSG00000261514, CHGB, CNR2, MPHOSPH6, CDKN2B-AS1, RPL36AP49, USP8, ENSG00000223396, AC009163.7, ENSG00000250061, SNORD6, PPM1D, RPL23AP5, ENSG00000281348, PMEL, TUT7, ARHGEF40, AC024560.1, SND1-IT1, PLS3, NCAM1, NT5DC1, ENSG00000230658, MYO9A, TMED9,
RANBP3, F2RL1, QKI, CPA4, ENSG00000250068, PTAFR, AMIGO2, AL157932.1, FBXW7, C5orf22, ENSG00000270321, TXNDC11, KAT5, EIF3L, GORASP1, TP73-AS2, LDB3, RPL15P16, ZNF727, RIC8B, ANKRD27, ENSG00000213177, ZBTB9, PTK7, LOC100288123,
KRT27, AC021733.2, PPFIA1, TIA1, AC117383.1, IDH3A, SNAI2, NLK, LNP1, ENSG00000270652, DTNA, SDHAP3, SNORA56, RP1L1, AANAT, RPL10P15, LMAN2, GLI2, SLC29A1, FRG1JP, LYPD5, KCTD7, BHLHA15, AL356966.1, SSTR3,
ENSG00000272639, CTU1, RNF32, TFPI2, ENSG00000196826, WASHC5, PRNP, IL17D, INHA, INKA1, CCNT1, PLCB2, NBPF11, PPP1R3D, ADGRD1, BCHE, TIGD5, NKX3-2, MIR5695, ST8SIA1, GLUD1P3, SPRY2, TNFRSF21, PCLO, OAZ2,
RNU4ATAC, ENSG00000280247, COPS7B, TEX56P, SPMIP6, LINC00662, ENSG00000279140, ENDOV, BLCAP, ADAM12, MORF4L2, CAPN3, SERTAD2, LMNTD2, KCNA1, DOCK8, AL356299.2, ENSG00000225386, AC087289.1, CAMK2D, DCAF4, ARPC5, GALNT17, LDLR, CDKL1,
KCTD3, CCDC167, GDF11, ZNF654, DXO, SCG5, ADCY7, DNM1P46, ZKSCAN2-DT, NUCB2, KIF21B, ORC2, CDH3-AS1, DUT, EML3, PERM1, IPO8, CCDC117, H3C8, ENSG00000228201, ENSG00000237259, ENSG00000217718, DENND5B, MIR570, ENSG00000228236,
SMIM10L1, NPC2, UBE2N, MECOM, ZMYM4, HLCS-AS1, LAMTOR2, ENSG00000236420, PRR14L, SPECC1-DT, ANKMY1, CYP2U1, ZNF140, GULP1, BFSP2, MTMR9, AFMID, AC011466.1, AC004241.4, AC005703.4, ALDOA, TMEM131L, ANKS3, PPIC, PSG4,
NAPG, FOXA3, LINC02868, LINC02783, PRSS56, ADAMTSL3, CYP46A1, GGACT, KIF4A, SRPRB, ENSG00000278922, ENSG00000248422, LINC02328, DBF4B, MLANA, NDST2, SPATA2L, PTPN20, FADS1, NOP10, TOMM5, AC040170.1, AC025475.1, LINC02192, ATP2C2,
MPND, ENSG00000259984, SP1, ESCO1, STK3, NIPA1, AL162591.2, PSME3, ZNF337-AS1, AC104119.1, FMNL2, ELOVL6, RNA5SP60, CNGB1, RECQL5, CFAP184, APCS, AC121761.2, ACAD11, LINC01833, EPHA3, WT1-AS, ZNF567, AC244250.1, RPS14,
CTTNBP2NL, CCR3, PTPRB, ZNF132, KIAA1755, BHLHE22, HNRNPH3, SLC7A6, LYSMD3, PLBD1, ENTPD7, ELP1, RN7SL817P, PFKL, NCKAP1, GORAB, FBXL14, MBD6, SAP30, LRRC61, NFYB, MOG, TACC2, AC005070.3, ENSG00000271022,
MATK, MAL, TMEM14C, NFU1, PHF19, USP33, HIF1AN, ZNF66, MIR6129, NT5M, AL121845.4, EIF2B4, C2CD4B, TIAM1-AS1, XRCC6, AC011601.1, RN7SKP55, RPL17P13, SETD3, AC100791.1, PRPF19, DNM2, MIR4263, PPP1R21, CHMP1B,
CATSPERQ, KANK3, DDC-AS1, NGEF, BMP2K-DT, ISYNA1, CHST3, NFE4, LTA, CDK6, HGSNAT, PABIR2, METRN, LIN7C, ARSA, ENSG00000277013, LIN28B-AS1, ENSG00000227295, RNA5SP496, HS2ST1, AC131159.1, HSF4, NADK2, JADE3, ENSG00000225446

Factor: GATAD2B (GATA zinc finger domain containing 2B)
